# clathrin adaptor complex

Organism: Caenorhabditis elegans
Source: Gene Ontology annotations
Aspect: cellular component
Evidence codes: IEA electronic annotation

A membrane coat adaptor complex that links clathrin to a membrane.

Genes annotated directly: part of, IEA (7):
- apa-2 (AP-2 complex subunit alpha)
- apb-1 (AP complex subunit beta)
- apm-1 (MHD domain-containing protein)
- apm-3 (MHD domain-containing protein)
- dpy-23 (AP-2 complex subunit mu)
- fcho-1 (FCH domain only protein 2)
- unc-101 (AP-1 complex subunit mu-1-I;MHD domain-containing protein)

Further genes annotated to more specific terms (6):
- apg-1 (AP-1 complex subunit gamma)
- aps-1 (AP complex subunit sigma)
- aps-2 (AP complex subunit sigma)
- unc-17 (Vesicular acetylcholine transporter unc-17)
- unc-41 (Putative stoned B-like protein)
- Y45G5AM.9 (Aftiphilin clathrin-binding box domain-containing protein;Clathrin_bdg domain-containing protein;Transcription factor)

Identifier: GO:0030131
Parent terms: is a AP-type membrane coat adaptor complex; part of clathrin coat
Child terms with annotated genes: AP-1 adaptor complex (7); AP-2 adaptor complex (5)
